Gene set: mannosidase activity
Species: Homo sapiens
Database: Harmonizome dataset GO Molecular Function Annotations 2015
Description: Catalysis of the hydrolysis of mannosyl compounds, substances containing a group derived from a cyclic form of mannose or a mannose derivative. (Gene Ontology, GO_0015923)
Link: http://amigo.geneontology.org/amigo/term/GO:0015923
Set type: molecular function

Genes (14):
- EDEM1 (ER degradation enhancing alpha-mannosidase like protein 1)
- EDEM2 (ER degradation enhancing alpha-mannosidase like protein 2)
- EDEM3 (ER degradation enhancing alpha-mannosidase like protein 3)
- MAN1A1 (mannosidase alpha class 1A member 1)
- MAN1A2 (mannosidase alpha class 1A member 2)
- MAN1B1 (mannosidase alpha class 1B member 1)
- MAN1C1 (mannosidase alpha class 1C member 1)
- MAN2A1 (mannosidase alpha class 2A member 1)
- MAN2A2 (mannosidase alpha class 2A member 2)
- MAN2B1 (mannosidase alpha class 2B member 1)
- MAN2B2 (mannosidase alpha class 2B member 2)
- MAN2C1 (mannosidase alpha class 2C member 1)
- MANBA (mannosidase beta)
- MANEA (mannosidase endo-alpha)
